Organism: Rattus norvegicus
Source: Gene Ontology annotations
Aspect: molecular function
Evidence codes: ISO sequence orthology

Shown not to apply (2):
- Accs: enables, ISO
- Accsl: enables, ISO

GO term: 1-aminocyclopropane-1-carboxylate synthase activity
Catalysis of the reaction: S-adenosyl-L-methionine = 1-aminocyclopropane-1-carboxylate + S-methyl-5'-thioadenosine + H+. 1-aminocyclopropane-1-carboxylate (ACC) is a direct precursor of ethylene biosynthesis.
Identifier: GO:0016847
Parent terms: is a carbon-sulfur lyase activity
